Malignant Neoplasms (part 3 of 3)
Homo sapiens, DisGeNET, all sources

UMLS: C0006826
Class: Neoplastic Process

Score below 0.1, mostly text-mined, continued:
WASHC1, H3C9P, MIR1275, MIR1291, MIR664A, MIR1236, MIR1908, MIR1290, NCRUPAR, BCC1, ALL1, MIR761, MIR3148, MIR3120, MIR3619, GAPLINC, LINC00958, HOTAIRM1, LINC01234, THORLNC, TTN-AS1, C8orf17, EGFR-AS1, LY75-CD302, P2RX5-TAX1BP3,
BED, PSC, HIF1A-AS1, ERVK-18, CYP3A7-CYP3A51P, PTCSC3, COMETT, NPY4R2, LSINCT5, SAMMSON, CSAG2, LOC102724334, PCAT2, ERICD, GACAT3, MYOSLID, UPK3B, LOC105379528, WSPAR, CNE-2, LOC110283621, LOC112694756, LNCRNA-ATB, H3P28, H3P11,
AAMP, AANAT, ABCF1, ABR, ACADL, ACADS, ASIC2, ACVR2A, ACVR2B, ACY1, ADCY3, ADCY8, ADH5, ADORA2A, ADORA2B, ADORA3, ADRA2C, ADRB1, GRK3, ADSL, AEBP1, AIC, AK4, ALAD, ABCD1,
ALDH9A1, ALPL, AMD1P2, AMPD2, AMT, ANK3, SLC25A4, AOX1, NUDT2, APBA2, APBB1, AIRE, APEH, APOC1, AQP2, ARF3, ARHGDIA, RHOH, ARL2, ARL3, ARSL, ART1, ASL, ASTN1, RERE,
ATP1B2, ATP2B2, ATP2B4, ATP5F1A, ATP6V1C1, ATP6V1E1, ATP6V0A1, AVPR2, AZF1, AZU1, BCL7A, TNFRSF17, BCRP4, BDH1, CFB, BLK, BLVRB, BNC1, DST, BPI, BRDT, ZFP36L1, ZFP36L2, BST1, BTD,
C1QA, C3, C4BPB, CAPN5, C5, C6, GAS8-AS1, LDLRAD4, TMEM50B, CA5A, CACNA1D, CACNA1F, CAMK2B, CAMK2G, CANX, CAPN3, CAPZA1, CAST, CASP5, CASP6, CATR1, CBLB, KYAT1, CCKAR, CCNT1,
CD2, CD7, MS4A3, TNFSF8, ENTPD2, CD53, CD69, CDK11B, CDC5L, SEPTIN7, CDC34, CDH12, CDR2, CDS1, CDSN, CECR, CEL, CENPE, CES1, CHD2, FOXN3, CHRM1, CHRNB3, CHRNB4, CKMT1B,
CKMT2, AP2M1, CLPTM1, CLTA, CLTC, LTB4R, CNC2, CNN2, CNP, COL3A1, COL5A1, COL9A1, COL9A3, COL10A1, COL12A1, COL13A1, SLC31A2, CORT, COX5B, COX7A2, COX7B, CPD, CPS1, CPT1B, CR1,
CRABP1, CRABP2, CRHBP, CRHR2, CRX, CRYM, CS, CSNK1A1, CSNK1G3, CSNK2B, NCAN, CSRP1, CSRP2, CTH, CTNNA1P1, CTPS1, CTSH, CYLC1, CYP2A7, CYP2C8, CYP2C18, CYP2D7, CYP2F1, CYP4A11, CYP11B2,
ADAM3A, DAD1, DGKB, DGKG, DAO, DBH, DCT, DDX6, DDX11, DHX15, DEFA1, DEFA6, DEFB4A, CFD, DFFB, DIAPH2, SEPTIN1, DIO2, DMPK, DNAH5, DNASE1L1, DNASE1L3, DNM2, TRDMT1, DRD5,
SLC26A2, DUSP8, DVL2, GPR183, ECE1, ECHS1, EDN3, EEF1G, EFNA5, EFNB3, CELSR3, EIF2B1, EIF2S3, EIF4EBP2, CELA1, ELF1, EMD, EN2, ENSA, DMTN, STX2, ERF, ERV3-1, ESRRG, ETFB,
EVPL, EXTL1, F2RL2, F11, F12, F13A1, FABP6, FABP7, FANCE, ACSL3, FANCF, MS4A2, FCGR2B, FKTN, FCN1, GPC4, FGD1, FGF6, FGF12, FGG, FOXL1, FOXJ1, FOXD2, FMO5, FNTA,
FPGS, FPR3, FRA1A, FRA9E, FRA11H, FRA14B, FRG1, FSHMD1A, FUT3, FUT6, KDSR, SLC37A4, GABPB1, GABRE, GABRP, B4GALNT1, GALR1, GALNT3, DRC4, GBA1LP, GBE1, GCGR, GCH1, GCNT2, OPN1MW,
GCSH, GDF10, GDI2, GJA3, GJA8, GLG1, GLRX, GM2A, GNA15, GNAI1, GNAI3, GNB1, GNB3, GNG4, GNG7, GOLGA1, GOLGA4, GOLGB1, GOT1, GP1BA, GPD1, GPM6A, GPM6B, CCR10, GPR3,
GPR12, GPR18, MCHR1, GPR31, FFAR1, GRK6, GPX7, GRB14, RAPGEF1, GRIA1, GRIA4, GRIK3, GRIN1, GRIN2A, GRIN2D, GRM5, GRM8, CXCL2, GSK3A, GSTM4, GTF3A, GUCA2B, GUK1, GYPB, GYPE,
HADHB, HADH, HAL, HARS1, HCK, HDLBP, HEXA, CFHR1, HHEX, HIVEP1, HIVEP2, HLA-DMA, HLA-DOB, HLA-DRA, HLA-DRB4, HLA-DRB5, HMGB3, HMOX2, ONECUT1, TLX2, HOXA6, HOXA7, HOXB@, HOXB1, HOXB3,
HOXB8, HOXC@, HOXC11, HOXC13, HOXD4, HOXD11, HPCAL1, HPV6AI1, HPX, HRH1, HRG, HSBP1, HSD17B2, HSF2, HSPA6, HSPE1, NDST1, HTR1A, HTR1D, HTR2B, HTR2C, HTR3A, HTR4, HUS1, IBD2,
ICA1, ICAM3, ID2, IDS, CFI, SP110, IFIT2, IFNA17, IFNAR1, IFNAR2, IFNGR1, IGFALS, IGHA1, IGHD, IGHE, IL1RAP, IL5, IL9R, IL12RB1, IL13RA1, ILF2, IMPA2, IMPDH2, INCENP, INSL4,
ITGA1, ITGA2B, ITGB5, ITGB8, ITIH1, ITIH4, ITPKB, IVD, IVL, JUP, KCNA4, KCNJ1, KCNJ2, KCNJ4, KCNK2, KCNN3, KCNN4, KIR2DL2, KLRB1, KLRC2, KRT1, KRT15, KRT31, KRT81, AFF3,
LALBA, LAMA2, LAMB1, LBP, LCN1, LCT, LHCGR, LIG3, LMX1A, LMX1B, LORICRIN, LPP, LRP4, LTBP2, LTK, LY6E, LYL1, M6PR, NBR1, SMAD1, SMAD9, MAF, MAFD2, MAGEA6, MAGEB2,
MAGOH, MAN2A1, MAP6, MARS1, MBD1, MCF2, MEOX2, MEP1A, MEST, MFAP4, MGAT1, MIP, MIPEP, MLN, AFF1, TRPM1, MMP16, MN1, CITED1, MSH5, MSRA, MSX2, MT1M, MT1X, MT3,
MT-CO3, MT-CYB, MTM1, MT-ND1, MTNR1B, RNR2, MUC7, MX1, MYBPH, MYF5, MYH8, MYLK, MYO9B, MYOC, MYOG, MYT1, NAGLU, NAIP, NUBP1, NCBP1, NCF4, NCK1, NDP, NDUFAB1, NDUFS1,
NDUFS2, NDUFS8, RPL10A, NEFM, NEFH, NEK1, NEK3, NEUROG1, NFYA, NFYC, NIT1, NMBR, NME4, NMT1, NPPA, NPPB, NPR3, NPY2R, NPY5R, NTF3, NTF4, NVL, OAS2, OAS3, OAT,
OAZ1, OMD, OGDH, ORC5, ORM1, OTC, OTX1, OVGP1, OXCT1, OXTR, P2RX1, P2RX3, P2RY11, FURIN, PAFAH1B2, PAK3, PAX4, PAX9, PCBD1, PCDHGC3, PCK1, PCMT1, CHMP1A, PCP4, PCSK1,
PCSK5, PDGFRL, PDE6B, PDK2, PDK3, SLC26A4, PDZK1, PEPD, CFP, PGM1, PHKA2, SERPINI1, PIGH, PIK3C2A, PIK3C2G, PIK3C3, PITX3, PKHD1, PLCB4, PLCD1, PLCG2, PLIN1, PLP1, PLXNA1, PLXNB3,
PMP2, POLA1, POLR2F, POLRMT, PON2, POU1F1, POU2AF1, POU4F3, POU6F1, PPBP, CTSA, PPP1CB, PPP1CC, PPP1R2, PPP1R3C, PPP1R7, PPP1R10, PPP2R2A, PPP2R3A, PPP2R5A, PPP5C, PPP6C, PRB3, PRB4, PRCC,
PRCP, PRG2, PRIM1, PRKAB2, PRKACA, PRKCQ, PRKG1, MAPK4, MAP2K6, PRSS2, PRTN3, PSD, PSEN2, PSG1, PSG9, PSMA2, PSMA4, PSMB1, PSMB6, PYY, PSMB10, PSMC2, PSMD8, PTAFR, PTGDR,
PTPN4, PTPN7, PCYT2, PZP, RAB2A, RABIF, RAB5C, RAD23A, RARG, RARS1, RASA2, RASGRF2, RBBP4, RBBP7, RCN1, REG1CP, RFX2, RFX5, RGS2, RGS7, RGS10, RHEB, RIEG2, RNASE2, RNASE4,
RNF6, RNPEP, RORB, RPA2, RPL3, RPL10, RPL11, RPL18, RPL24, RPL30, RPL29, RPL31, RPS2, RPS4X, RPS10, RPS11, RPS12, RPS14, RPS24, RTN1, RXRB, RXRG, RYR1, SAA3P, ACSM3,
MSMO1, SCN2A, SCN4B, SCN9A, SCNN1B, CCL1, CCL8, CCL15, CCL19, CCL24, CXCL6, SEA, SEC14L1, SEMG2, SELENOW, SFTPC, SGCA, SGSH, SGTA, SH3BGRL, SH3GL3, SHC1, SIAH1, ST3GAL3, ST8SIA1,
SIM1, SKIC2, SLC1A4, SLC2A2, SLC4A2, SLC7A2, SLC7A4, SLC10A1, SLC11A1, SLC12A2, SLC12A4, SLC15A1, SLC17A1, SLC20A1, SLCO2A1, SLIT3, SMPD2, SMS, SIGLEC1, SNAP25, SNRPA1, SNRPB, SNRPG, SNTA1, SNX1,
SORL1, SOX12, SP4, SP100, SPINK2, SPP2, SPR, SPRR3, SPTA1, SRMS, SRP68, SSBP1, SSR1, SSR3, SSTR1, SSX5, ST2, DENND2B, ST8, STK3, STK4, SULT1A2, STRN, STX1A, STX4,
STX5, SULT1A3, SUPT5H, ABCC8, SVIL, VAMP7, XCL2, TAF4B, TALDO1, TARBP1, TBCE, SERPINA7, TBX15, TCEA1, TCEA2, TCEA3, ELOC, ZNF354A, TCN2, TRD, TFAP4, NR2F1, TFR2, TGM1, TH,
THM, TK2, ICAM5, TLE2, TLE3, TMOD1, TMPO, CLDN5, CLEC3B, TNFAIP1, TOP3A, TPM2, TPTE, TRE-TTC3-1, TRH, CCT3, TRIP6, TSNAX, TST, TTC4, TTN, TUB, TYROBP, UBC, UBA7,
UBE2B, UBE2D1, UBE2D2, UBE2G1, UBE2L3, UCHL3, UPK1B, UGT2B4, UGT2B10, UGT8, UQCRB, UQCRC1, UQCRC2, UROS, USF2, USH2A, VBP1, VGF, VLDLR, VRK2, LAT2, XK, ZBTB14, ZFY, CNBP,
ZNF23, ZNF24, ZNF84, ZNF132, ZNF154, TRIM26, RNF113A, ZNF185, ZNF195, ZMYM2, ZFAND5, DNALI1, LRP8, LAPTM5, CSDE1, DAP3, SCG2, MANF, RAB7A, BAG6, DDX39B, LST1, PLA2G7, EPM2A, PBCA,
GHS, SEM1, ST7, LHX3, CUBN, MFAP5, CDK2AP1, GAN, GATD3, PUDP, USP9Y, EPX, H3-4, EOMES, FZD8, H2AC18, H2AC20, H2BC9, H2BC21, NME5, PIP4K2B, SLC25A11, SOX14, EEA1, BCAR3,
CMAHP, STK24, CAVIN2, RASAL1, NSMAF, GNPAT, DUSP11, SORBS2, GPR65, RANBP3, CNTNAP1, ITGA10, ELP1, DGKE, DGKD, CYP4F2, CST7, COPS3, BCAS1, CGGBP1, DEGS1, THOC5, KMO, RRP1, AKR7A2,
PRKRA, TMEFF1, PLPP1, PLPP2, PLPP3, CDK13, RFXANK, JRK, UNC5C, RTCA, EIF4EBP3, AOC3, PTCH2, CHRD, ABCB11, LAMTOR3, DDX3Y, EIF3I, EIF3J, STX11, CDC23, B4GALT3, PAGE1, NOL4, CTSF,
RNMT, RNGTT, GPAA1, RAB11A, RGS11, GALR2, LIN7A, CD84, TMEM11, HCAR3, AKAP4, LDB1, VNN2, NAE1, DDX18, MCM3AP, EIF2B4, EIF2B2, ENDOU, CACNA1I, CACNA1G, HERC2, TOP3B, KYNU, P4HA2,
PLOD3, HAP1, UBE2M, PSTPIP1, SLC7A7, CLDN12, ASH2L, CLDN10, PKMYT1, MTMR6, MTMR7, INA, PDLIM1, RABEP1, SYNGR2, SLC6A5, COX7A2L, REPS2, DEDD, SLC16A7, LRRFIP1, LRRFIP2, MAGI1, DLGAP2, FASTKD4,
GCM2, GPR50, NUMBL, CACNA2D2, MFHAS1, STK17A, BCL7C, CD83, MMP20, B4GALT5, RPL23, UBE4A, KIF3B, PPT2, TSIX, TGFBRAP1, CYP7B1, HAND1, ECEL1, MYLKP1, MED23, MED17, IL27RA, PCYT1B, THEMIS2,
MED20, MAPK8IP1, TBX4, MAGED1, PAGE4, ADAMTS4, ADAMTS2, GOSR1, TMEM59, H6PD, HPCX, GABBR2, GTF2IRD1, NR1D1, CDC42BPB, ENTPD4, CREB5, MAD2L1BP, IER2, PITPNM1, GDA, ABCG1, TESMIN, SH3PXD2A, CTR9,
SAFB2, IPO13, GREB1, TRAM2, PPP6R2, BLTP2, USP6NL, DCAF1, DOCK4, USP34, RIPOR2, LZTS3, KIAA0513, JADE3, TM9SF4, TBC1D5, PIEZO1, SERTAD2, CKAP5, MAML1, DAZAP2, TOMM20, SPOCK2, RNF40, TSC22D2,
CUL7, ARHGAP11A, ARHGEF11, ZBTB24, ELMO1, C2CD5, FARP2, PJA2, AREL1, SEC24D, FCHSD2, UBAP2L, NCAPD2, PAN2, JOSD1, PUM3, RBM8A, GFPT2, MAGEC1, USP3, SLC23A2, THRAP3, NUP153, NR1D2, REC8,
DGCR2, NR2E3, NAALAD2, ACOT8, ABI1, TANK, GNE, SAE1, ABCC5, ABCF2, GPC6, ARPC5, TSPAN2, HIPK3, FRY, LINC01587, AKAP9, CLEC3A, CEBPZ, FARP1, CHST4, DHRS9, LHFPL6, TXNDC9, EIF1,
DDX39A, SSX3, KLRG1, HNRNPR, GPHN, RIDA, ZMPSTE24, FSTL3, STAG1, EFS, BCAS2, SF3A1, TRAIP, MAEA, APC2, CTPP, APBB3, ZNF267, CCNO, TCIRG1, LAMC3, SMYD5, CNPY2, TFG, HMG20B,
MICU1, CACNG2, TUBB4B, ANAPC10, PRG3, MYCNOS, PGRMC2, RBM14, FAM3C, SLC30A9, PFDN6, TADA3, ATP5PD, EIF3M, SEC23A, CAP2, VAT1, SEMA6B, SEMA4F, DEAF1, CHERP, HYOU1, IPO7, NEBL, AGPAT1,
SLC35A1, SLC19A2, IFI44, RABAC1, DPYSL4, CCT2, NPC2, TACC2, COLEC10, USP16, SH2B2, PAICS, P3H4, ST6GALNAC2, TRIM3, STAMBP, POLR3G, IVNS1ABP, SCGB1D2, RRAGA, FUT9, CORIN, RAI1, KLRA1P, GRAP,
TOB2, ZNF271P, IQGAP2, STARD10, NOXA1, PDE10A, POLR1G, RUVBL2, HCST, ME3, WDR3, PROKR1, RAB10, BLCAP, PNPLA6, SUGT1, UTS2, MAGED2, COPS8, RNPS1, MORF4L1, MORF4, POP1, UGT2A1, C11orf58,
HNRNPA0, IFI44L, ASCC3, ADIRF, FERMT2, SF3B2, SLC27A5, SLC27A2, SPINK5, KDELR2, RBPMS, UPK1A, ADRM1, CPSF6, CYB561D2, TMEM115, TPPP, RER1, DIDO1, SPACA9, PTPN21, KRR1, CEP43, BTN3A2, SLC7A9,
IL1RAPL1, PLAAT3, ERLIN2, NUDT5, SOX21, STRAP, BAZ1A, TREH, SLC2A6, CEP250, IRAK3, GALNT5, PRAF2, POLG2, RNF139, ZHX1, PTGDR2, MAN1B1, HRH3, TP53TG1, DCTN3, SP140, DUSP12, SNF8, DDX19B,
NRM, ATXN2L, KLF12, POU6F2, MGAT4B, PNKP, GPN1, TMC6, VSIG4, FKBP9, GABARAP, SYNPO, CASC3, TFEC, LAMB4, RRAS2, CLCA4, IKZF3, DLGAP4, PPM1E, ANKRD26, ATG14, FASTKD2, ZNF365, CEP164,
CARD8, ARSG, BTBD3, RALY, MAPRE1, KIFAP3, P2RX2, PAXIP1, CEP131, CEP152, LIMCH1, CNOT1, USP33, DOP1A, SAMD4A, PHLPP2, ZNF292, PDZD2, NMNAT2, ZNF609, WAPL, SETX, CAND2, SETD1B, SWAP70,
RRP1B, EXPH5, TRIM35, TBC1D2B, POGZ, ZZEF1, ABRAXAS2, DIP2A, CYFIP1, ATP11B, ACSBG1, RRS1, SYNE2, SCFD1, EXOC7, ADGRL2, MGA, KIF13B, ICOSLG, TUT4, NEDD4L, SASH1, ESYT1, SUN1, ARHGEF12,
SRGAP2, ATP13A2, FRAT2, ZFPM2, GRIP1, OTP, SF3B3, ABCB9, HEY1, GCAT, CBX6, NPTXR, ISCU, DAAM2, ANP32CP, ACAP2, CLCF1, PIK3R5, CDK20, TSPAN15, GTPBP4, KLHDC2, FAM215A, HEBP2, ORC6,
CD2AP, PHLDA3, SH3BP1, NTSR2, BACE1, CBLC, PRND, CA14, PRKD3, PPIL2, PISD, FLRT2, MTCH2, LAMP5, NAA80, PANX1, CLDN15, ZNF318, TP53TG3, PRPF40B, SUN2, RAB3GAP2, FBXO7, QPCT, TTLL1,
TAFA5, MTO1, BACE2, FBXL2, TMEM184B, POU2F3, NIPBL, TMT1A, MOB4, DCAF13, POLR1A, TRIM58, MTHFD1L, TMEM158, ZDHHC5, NECTIN3, SYF2, ADGRA2, EGFL6, KRT23, ULK3, UPF2, TMEM98, OSBPL3, GLCE,
SS18L1, SENP6, HERC4, CHTOP, SZRD1, LDLRAP1, TRPC4AP, PHF19, RIBC2, RGS22, SENP3, FBXL3, FBXL4, LCE2B, PTTG3P, NKX2-8, FBXO6, FBXO3, PLA2G2D, GBGT1, GAPDHS, CNNM3, DAZAP1, SNORD48, RNU1-1,
RANBP6, NBEA, CHORDC1, RNF11, FETUB, DNAJC2, USP21, TPK1, DNAI1, NPTN, ANKRD1, VPS41, TSPAN13, LYPD3, CACYBP, DKK4, INPP5J, AFF4, INVS, SNX5, MORC1, STK36, PRELID1, SLC39A1, IL36A,
SIGLEC9, IL17C, C5AR2, GNMT, GPKOW, GPR162, SIT1, SPINK4, PGAP2, RBMX, EIF3K, POLL, APOBEC3C, PCLO, IGHV4-34, TRDJ1, TRDD3, TRDC, IGLV3-21, IGLJ2, IGKV3-20, MAGEH1, DBNL, NTMT1, COMMD5,
MACROD1, SLC43A3, ZBTB44, MED4, DNAJC15, HEMK2, ANKRD11, LGALS13, TMOD2, CYP2S1, NPC1L1, SNX10, STRN4, PSMC3IP, MYL11, GPSM2, CCDC106, HOOK2, UBIAD1, HILPDA, EPN1, GPR132, DSE, OSGIN1, DPP7,
POMT2, MRM2, A1CF, SLC39A3, SLC39A2, BICRA, VSX1, CXXC1, NT5C, CD209, EHD3, PIK3R4, TAX1BP3, KLK12, CRNN, PLA2G3, MINK1, IL20, DEF6, CUZD1, ZFTRAF1, ANO7, MYEF2, AK3, HP1BP3,
HDGFL3, TAS2R13, NTM, BHD, HMSNO, TMED5, TPRKB, MED31, ISOC1, RRP15, ST8SIA3, PRLH, PLEKHA8P1, FAM135B, CRYL1, KLHL5, UTP18, PHF20L1, GOLGA7, HSD17B12, A4GNT, SLC45A2, JPT1, DBR1, MYO15A,
PLEKHO1, HAO2, CRBN, HERC5, GP6, ABI3, CRIM1, MZB1, UBAP1, KLF3, MAPKAPK5-AS1, IER5, NRN1, ZDHHC3, SLC22A17, SLC25A37, GASK1B, SPG21, CRNKL1, KRT76, MBTPS2, HOOK1, CDC40, POMP, CSAD,
WNT16, PPME1, NOL7, BIN2, PRKAG2, HPCAL4, IP6K2, SFMBT1, NOP16, TRIAP1, UFC1, CXXC5, GSKIP, ANAPC11, TRMO, PHF7, LGSN, RAB6B, LARP7, PIAS4, NSG2, KLF13, DHRS7, TMBIM4, MRPS23,
CHMP3, CDK5RAP1, FKBP7, ZFR, ASB4, SUFU, LSM7, ACSL5, CES1P1, GHRL, CD244, TMEM8B, GALNT7, PANK1, S1PR5, P2RY13, RAB24, A4GALT, CPSF2, SLC37A1, SETD4, RIPK4, GNG2, SSH1, MIEF1,
PIMREG, CHPF2, SMOX, CPVL, EPB41L4A-DT, DDX4, GNL3L, DDX49, EPB41L4B, EQTN, L1TD1, INO80, CCNJ, TMEM106B, P4HTM, RRN3, SLC35F2, MPHOSPH8, LEPROT, HYDIN, MED18, AHI1, QPCTL, BCAS3, APTX,
ANKHD1, NCAPG2, CDKAL1, TMEM260, RASIP1, LIME1, BPNT2, DUSP23, OCIAD1, PIGX, CT55, TMEM132A, HCFC1R1, STX17, PID1, PHIP, GABPB1-IT1, WIPI1, ENOX1, OXR1, KIF26B, ATG2B, AGGF1, MAGOHB, ARHGAP17,
CRTAC1, PRPF38B, AKIRIN2, CEP192, HEATR1, ANO10, ELP3, RPRD1A, APPL2, DPPA4, SLC38A7, NEIL3, MRGBP, TRAPPC14, NUDT15, TMEM100, VPS53, RNF121, DDX19A, SYNJ2BP, NIPSNAP3B, GIMAP5, STK32B, TMEM63B, PIDD1,
PARL, MACROH2A2, STAB2, SUPT20H, CHRNA9, UBE2Q1, VEZT, RNPC3, ITLN1, TENT5A, KIF21A, VPS50, STAP2, THUMPD1, AMBRA1, G2E3, RAB20, RNF126, PRPF40A, DDX27, MFN1, LIMS2, RADIL, IARS2, ARHGEF40,
IPO9, NDC1, CEP72, FIRRM, HHAT, CNDP2, CCAR1, CDK5RAP2, UGGT2, EXOC1, NGLY1, EXOC2, ZNF415, CACNA2D3, DCP1A, ADAP2, FOXJ2, BDP1, ARHGAP15, TMEM165, ASH1L, LMO3, MESP1, THSD1, INKA2,
DMAP1, BAIAP2L1, SLC50A1, ALG1, PCDHA@, TEX15, TDRD1, SUSD2, BTNL2, CTNNBL1, KYAT3, DAD1P1, PPAN, LTB4R2, DNAJC12, INPP5E, LINC00470, TWNK, POLE4, AKIP1, SAR1A, SLAMF8, GPR137, FSTL5, UGGT1,
KCMF1, TCIM, UBQLN4, SMARCAD1, ENY2, EMSY, XAB2, NIT2, RGMA, PARP6, ATXN7L3, PRDM8, PRDM9, POGLUT1, CCNL1, UTP3, PCNP, AVEN, KMT5AP1, CAMK1D, ZNFX1, SLC39A10, ADAMTSL3, MCOLN1, SMAGP,
PBXIP1, TTYH1, SLC24A3, PLEKHG5, TENM2, STRIP2, TBC1D24, AHRR, NLGN4X, GPR158, PCDH19, IGSF9, TAOK1, ARRDC3, ZNF471, ZNF687, FNIP2, TRMT9B, JCAD, SHROOM3, STIM2, RDH14, GPAM, CPNE5, SEMA4G,
PRX, WDR19, GATAD1, POLD4, LSM2, GRHL3, RAP2C, C6orf47, CTDSP1, RHOU, RPRD1B, PRUNE1, RBM25, PRM3, HIVEP3, ACE2, SIGIRR, HRH4, SLC25A19, ELOVL5, AASDHPPT, ALX4, ATG101, PROK2, PAPPA2,
BCAN, RNF123, UBE2O, PIEZO2, SLC17A9, GALNT11, CHTF18, ANKEF1, CHP2, XPNPEP3, ZNF667, NECAB3, KIF13A, NEUROD6, ERVK-6, PRSS22, NPAS3, LHPP, ELSPBP1, MAGEF1, RRAGC, DIO3OS, MMS19, SEMA4A, STRA6,
TENT4B, RAB17, ARHGAP9, AZI2, MMP25, ARAP3, DCLRE1C, INF2, SUDS3, CIAO3, NDST4, CLEC7A, TTTY15, CTAGE1, TMPRSS3, S100PBP, RBM15, EXO5, DDX31, PORCN, YTHDC2, RASAL3, MRPL36, ACD, NBEAL1,
DLK2, DUSP26, OTUB2, RHPN1-AS1, VKORC1, NUP37, PVRIG, ATG9A, METTL16, ELOVL6, DSCC1, DCTPP1, MLPH, RNF26, FA2H, GDPD3, PLEKHF1, GNPTAB, TMEM243, PRR15L, CENPO, TTPAL, MMEL1, HAUS3, PAGR1,
CHPF, ACSS3, DCPH1, USB1, BEND5, ARHGAP10, PPP1R3B, NLRX1, RTL10, CENPU, MANEA, GALNT12, IPO4, CCDC51, ZNF385D, SLC25A22, SNIP1, ELMO3, TXNDC15, MICALL2, SUGCT, FBXO31, GSDMD, SLTM, MOB3B,
CSPP1, TLCD3A, LINC00115, NEK11, JHY, CBLL1, CCDC134, MAP9, SETD6, TCEAL4, ADM2, LINC00472, ERMP1, CEP76, WDR76, ATAT1, DSN1, MINDY3, WWC2, DGLUCY, UBTD1, NRSN2, PANK2, SEMA6D, TUBA4B,
BAIAP2L2, FRAS1, NAA15, DBF4B, SPSB1, RNF34, HKDC1, CHD9, RUNX1-IT1, ALPK1, RUFY1, CEP63, TRIM45, EPC1, ZKSCAN3, ABTB1, ULBP1, TRAF3IP3, COASY, AKNA, ESX1, SLC44A4, LIMD2, CMIP, DDHD1,
GPRASP3, DUSP16, KDM7A, ILKAP, OR51E2, DCSTAMP, ITFG1, SGPP1, GDPD5, VOPP1, YIPF5, TRIM11, PDRG1, TRIM8, SACK1D, UNC93B1, VMP1, ADAMTS12, NETO2, NETO1, TRIM56, RNF146, ST6GALNAC5, ZNF205-AS1, FCRL4,
TCF7L1, SH3BGRL3, MXD3, DOHH, SCRT1, PLVAP, AIF1L, GPR101, RAMAC, TLN2, PARP9, TRAPPC9, TLCD3B, ATG10, GRWD1, ZNF484, LONP2, USP26, ROPN1L, ANGPTL6, KLF16, ATAD3B, RAB34, BCO2, PRSS27,
ARB2A, OBSCN, TKTL2, PRAM1, ZIC4, ATRIP, CEP78, UTP15, RNASEH2C, ASCC2, SETD3, USP48, MEX3B, RHBDD1, ZCCHC9, DCUN1D5, HSDL2, ALKBH7, RPAIN, POLDIP3, RNF135, PRXL2A, UQCC2, CHCHD6, ELOF1,
COXFA4L3, L3MBTL3, RHOXF2, MRPL43, ZGPAT, FNDC1, EBPL, CCDC62, HES7, TRIM63, DSCR8, GPT2, LNX1, PLEKHA8, USP30, PCGF1, PYROXD2, C19orf48P, RTN4IP1, IL17RC, LMNB2, FCRLA, TRIM52, ZNF503, TMEM25,
MFSD2A, AIFM2, SPPL2A, SLC7A3, ADO, ARHGEF39, UTP4, PPP1R15B, ATG4C, PWWP3A, HSH2D, MAEL, AJUBA, TOX2, SNHG7, COX14, H2BC12, KRT90P, KRT88P, MYLK2, ZIC5, CCNB3, LRRCC1, ITPRIP, DIXDC1,
SSH2, SCIN, PNPT1, KLHL6, TRIM15, KLC4, TSPAN18, UNC5A, CTU1, DCAF15, MED30, IFT20, MCFD2, KNSTRN, BMF, N4BP2L1, ZFAND2A, COX19, LRSAM1, PAGE5, ZNF598, SPSB3, ANKRD30A, TRIM47, DERL3,
SESTD1, RCCD1, ISX, RPS19BP1, ZNF830, NEXN, SMDT1, ALKBH8, TMEM88, TMEM132C, CHMP4C, SPECC1, G6PC3, TIFA, MILIP, OTOP2, SHKBP1, UBE2Q2, PRDM6, LEMD1, ZFAND4, ST7-AS1, PIGS, ABCC12, PPP1R14A,
FNIP1, LIMS3, CAVIN3, CFAP36, AHNAK2, LARP4, TMEM106A, CMTM1, CYP2U1, KLHDC7B, PIK3IP1, MCM3AP-AS1, BUD23, SLC2A13, LACTB, CGB1, CGB2, TIRAP, PGLYRP2, FMNL2, SLITRK1, ESCO1, RHPN1, OSBPL1A, FBXO32,
GPRASP2, VASN, MARCHF3, ATG4A, KCTD12, FBXO17, FCRL1, FCRL3, ARHGEF25, TENT5B, RASGRP4, DIRC1, MIMS2, CMTM5, PANX3, SLC26A8, OLIG1, MRGPRF, SCGB3A2, SSX2IP, SLC16A10, PARD3B, ANTXR2, MUCL1, EXOSC6,
TMEM45B, CYP2R1, DBX1, TMEM52B, IKBIP, TDRD9, ANKRD9, DORIP1, TC2N, SLC25A29, TMEM219, CANT1, SLC43A2, SPNS2, RN7SK, TIPE1, MFSD12, WTIP, HSPB6, ANKLE1, TDRD10, GJB4, HMGB4, GOLT1A, KLF17,
NAXE, CIMAP3, PROKR2, ZNF280A, SGSM1, FBLN7, NEU4, AP1S3, SGPP2, OSR1, AHSA2P, CRYBG3, COL6A6, TMEM207, OCIAD2, CPEB2, EMB, DNAJC21, AFAP1L1, C6orf141, MUCL3, KLF14, ASZ1, UBXN2B, TAF1L,
DBH-AS1, PASD1, PWWP3B, FUNDC1, UPRT, MAGEE2, GAB3, BPIFA2, MACROD2, KRT72, SRXN1, LINC00261, ISM1, CST11, RAB40A, VTI1A, XRRA1, UBQLNL, MUC15, SESN3, ARHGAP42, LAYN, RFLNA, CFAP251, DRAIC,
TTBK2, TEKT5, RBFOX3, SLC47A2, PROCA1, TMC8, ARK2N, SPC24, KASH5, DACT3, NLRP4, PTPRVP, FAM163A, OVAAL, B3GALNT2, GLIS1, SRARP, RNF187, COMMD7, NFAM1, TTL, CKAP2L, SATB2-AS1, PROM2, SEPTIN10,
KANSL1L, GPBAR1, LRATD1, UPP2, CMTM8, NIPAL1, SHISA3, BTNL9, RUNDC3B, AMOTL1, KCTD7, AGR3, ANKRD46, FBXO16, MIR124-1HG, SBSPON, REXO6P, SHOC1, PRUNE2, MOSPD2, RHOXF1, NKX2-3, DEUP1, ALDH1L2, STOML3,
SYNE3, CLEC14A, MDGA2, OTUD7A, SPRED1, FBXO39, GBP6, CALML6, IFNLR1, CIMAP2, SASS6, APOBEC3H, DNAJB8, ADGRA3, SGMS2, CDC20B, BHLHA15, SLC30A8, GLIS3, SPIN3, HTR3C, ADAMTS15, BICDL3P, PTCRA, B3GNT6,
PRXL2C, RMST, ANO6, UBR1, NSMCE1, TTC21A, CADM4, NIBAN3, ADM5, TMEM201, CYP4Z1, TXLNA, TMEM17, TIGD1, LIPH, ARL13B, RPL22L1, KLHDC8B, CENPX, ZBTB7C, ZSCAN4, TUBB, HTRA4, ADAM32, TMEM31,
USF3, TRIML2, SFTA1P, USP12, UNC5B, RTKN2, HYLS1, SPATA19, CCDC83, DOK6, OTUD1, SLC16A9, FAM13C, HNRNPUL2, ZUP1, ADGRF4, GPC2, BRAT1, LRWD1, SACK1B, UNC5CL, SCUBE3, MAPK15, ATP6V0D2, SPESP1,
STXBP4, EBF3, NAALADL2, LINC01018, ANKK1, EPGN, MBLAC1, TMEM196, TCERG1L, NPB, KANK3, GCSAM, NEGR1, SHPRH, KLHL34, TAB3, SGMS1, TAS2R46, IS1, PYDC1, FDCSP, STEAP2, MAGEA2B, RGL4, NAP1L5,
ADGRF1, RAB40AL, ZNF311, BCL9L, P4HA3, SLC22A24, OR10A4, HECTD4, FGF14-AS2, SIAH3, SLC46A3, UBE2L1, LINC00641, EWSAT1, PGP, GREP1, HCCAT5, FBXL19-AS1, HID1, KANSL1, PICART1, CISD3, GSDMA, SIGLEC15, EMC10,
LINC00663, EPHA10, STPG4, DUSP28, EPHA6, SLC9C1, SUMF1, CYP4V2, F11-AS1, SH3PXD2B, RNF180, RGMB, NSMCE2, SACK1H, LIN9, EIF4E3, CCDC85C, DDX51, CELIAC2, MMAB, S100A7A, MMS, RAB7B, TAS2R18P, HCAR2,
KCNK18, B4GALNT4, RAB43, MSL1, APRG1, TMPRSS11A, NRBP2, ACER2, NEK5, GLDN, C16orf96, ATXN1L, ZNF404, ZNF677, RFPL4A, IRGM, MCIDAS, IGFBPL1, ARSH, SLC35B2, NME9, RBPMS2, ARPIN, PLET1, DNAAF3,
PCNAP1, DND1, NDUFS7, PTCHD3, CCDC178, TMEM205, SBSN, LINC01116, LHFPL4, ENHO, AGRN, PICSAR, GRASLND, ZNF582-DT, CEP85L, THEMIS, ILDR2, SLC16A12, C10orf143, CLEC12B, C1QTNF9B, SHISA2, SBK1, LINC01138, C2orf68,
TMPRSS11F, FEZF1, UBE2NL, C1QL3, OR3A4P, HES3, UOX, VHLL, FLT1P1, HELT, BRCA1P1, MIR100HG, ST20, TEX19, PAIP2B, ARLN, SOHLH1, SCGB1D4, MIRLET7F1, MIRLET7G, MIR101-2, MIR105-1, MIR128-1, MIR138-2, MIR147A,
MIR181B1, MIR196A1, MIR24-2, MIR26A1, MIR299, MIR92A1, BLID, PLIN5, ZNF506, MICOS10, MAP1LC3C, PIWIL3, MTHFD2L, NRARP, BECN2, MIR151A, MIR302D, MIR324, MIR325, EID3, RBMXL1, MIR376A1, CLEC18B, ANIB3, A1BG-AS1,
SSX4B, CKMT1A, BOLA2, JPX, PGM5-AS1, MIR363, MIR20B, MIR431, MIR323B, MIR492, MIR181D, MIR519C, MIR520A, MIR526B, MIR525, MIR520B, MIR518C, MIR524, MIR520D, MIR510, HAS2-AS1, NPS, DEFA1A3, NRON, BCRP1,
BCRP3, NR2F2-AS1, MT1IP, RPSAP11, TPTE2P1, LYPD8, CASTOR1, NCF1, PHLDB3, GSTT2B, ZG16, OCM, PAX8-AS1, MIR544A, MIR545, SNORA80E, PPAN-P2RY11, MIR532, MIR556, MIR561, MIR575, MIR587, MIR593, MIR596, MIR597,
MIR598, MIR599, MIR603, MIR607, MIR612, MIR627, MIR632, MIR635, MIR637, MIR645, H2AC19, MIR654, MIR655, MIR657, SNORD118, MAFIP, ANXA8L1, NUTM2A, LINC01433, CARMN, DEFA1B, OPN1MW2, CCDC30, CT45A2, UNC5B-AS1,
TEX46, SFTPA2, LOC730101, TDRG1, CEMP1, MIR767, MIR770, ESRG, SNORD116-20, TLX1NB, MCTS2, SNORD126, TEC, ZGLP1, FMR1-AS1, MIR298, MIR541, MIR875, MIR877, MIR665, MIR374B, MIR935, MIR937, MIR939, MIR365A,
EGOT, SLC2A3P1, ST8SIA6-AS1, VPS9D1-AS1, GATA6-AS1, MAPT-AS1, VIM2P, AGAP2-AS1, RAB6C-AS1, AHI1-DT, FOXO6, FCGR1CP, HOXA-AS3, HBD, DIP, HEY, AD11, MIR1225, LINC00426, LINC00092, RAMP2-AS1, MANCR, PCED1B-AS1, LINC00899, GACAT2,
H3P36, LINC00941, LOXL1-AS1, LIMS4, DEFB4B, MIR1288, MIR1470, MIR1287, MIR1248, MIR1249, MIR1231, MIR1233-1, MIR1321, MIR1307, MIR1204, MIR1228, MIR1909, MIR1827, MIR2053, MIR1179, MIR1301, MIR1197, MIR1305, MIR1227, MIR1267,
BABAM2-AS1, FAS-AS1, ZEB2-AS1, SLC25A5-AS1, MIR718, MIR663B, ECT, LOC100422227, LINC02532, MIR4319, MIR3188, MIR3129, MIR4284, MIR3151, MIR4262, MIR3163, MIR23C, MIR3609, MIR642B, MIR3648-1, MIR3662, MIR3666, PCAT19, LINC01133, MALINC1,
SNHG18, APTR, SOX1-OT, LINC01503, LINC00963, LINC01093, LINC00973, RNF32-DT, GAS6-DT, PXN-AS1, LINC00629, GAS1RR, LINC00707, MINCR, IDH1-AS1, MCPH1-AS1, SOX21-AS1, LINC00968, RBM14-RBM4, CAHM, ARMCX5-GPRASP2, MICOS10-NBL1, PPT2-EGFL8, ZNF664-RFLNA, TMPOP2,
MIR4728, MIR499B, MIR4779, MIR4465, MIR4500, MIR4709, MIR4717, MIR4516, MIR4802, MIR4784, MIR4644, MIR1343, MIR4474, MIR1269B, ERVW-4, MSH4, MIR5100, MIR5195, MIR5590, HEIH, FSBP, ZNF385D-AS2, HLCS-IT1, HOXC-AS3, LINC00210,
FOXD3-AS1, OPN1MW3, IFNL4, NPTN-IT1, PTENP1-AS, RUNDC3A-AS1, ROR1-AS1, LINC01927, EMSLR, PTCSC2, LINC01679, LINC01537, SEMA3B-AS1, IATPR, B4GALT1-AS1, PCAT14, PCBP2-OT1, FBXW7-AS1, MIR6126, MIR6775, MIR8073, MIR6734, MIR6803, THRIL, ELF3-AS1,
CT45A9, CT45A8, GATD3B, WWOX-AS1, SPINT1-AS1, LOC102724560, LNCTAM34A, CASC21, LINC01419, PCAT29, SNHG14, PERCC1, ERVK3-1, LINC01980, NKILA, LOC105980073, FOXD1-AS1, CST12P, LARP1BP2, RNU6-392P, RN7SL494P, MIR34AHG, ORI6, LOC107985770, LOC107987479,
SOX2-SRR2, TALAM1, SNORD138, KRT7-AS, LOC110366354, CAMTA1-DT, TPM1-AS, GCASPC, DUS4L-BCAP29, H3P7, H3P24, H3P5
